Gene set: 15026349-Table1b
Species: Homo sapiens
Database: Harmonizome dataset GeneSigDB Published Gene Signatures
Study: PMID:15026349
Link: http://genesigdb.org/genesigdb/signaturedetail.jsp?signatureId=15026349-Table1b
Set type: PubMedID
Association: gene-PubMedID associations by PubMedID of publication reporting gene signature
Measurement: association by data aggregation

Genes (26):
- MAP2K5 (mitogen-activated protein kinase kinase 5)
- PLD1 (phospholipase D1)
- APBB2 (amyloid beta precursor protein binding family B member 2)
- FUT8 (fucosyltransferase 8)
- PARD3 (par-3 family cell polarity regulator)
- XRCC4 (X-ray repair cross complementing 4)
- MPHOSPH9 (M-phase phosphoprotein 9)
- RNGTT (RNA guanylyltransferase and 5'-phosphatase)
- TBL1X (transducin beta like 1 X-linked)
- TLK1 (tousled like kinase 1)
- VAV3 (vav guanine nucleotide exchange factor 3)
- NRF1 (nuclear respiratory factor 1)
- RB1 (RB transcriptional corepressor 1)
- GPHN (gephyrin)
- PBX1 (PBX homeobox 1)
- MNAT1 (MNAT1 component of CDK activating kinase)
- SYNJ2 (synaptojanin 2)
- ROR2 (ROR family WNT receptor 2)
- MAD1L1 (mitotic arrest deficient 1 like 1)
- LDLRAD4 (low density lipoprotein receptor class A domain containing 4)
- STK3 (serine/threonine kinase 3)
- NVL (nuclear VCP like)
- PDZD2 (PDZ domain containing 2)
- LIMK1 (LIM domain kinase 1)
- ITSN1 (intersectin 1)
- NRP1 (neuropilin 1)
